hsa-miR-3194-3p
Homo sapiens, Harmonizome dataset TargetScan Predicted Conserved microRNA Targets

Link: http://www.targetscan.org/cgi-bin/targetscan/vert_70/targetscan.cgi?mirg=hsa-miR-3194-3p
Set type: microRNA
Association: target gene-microRNA associations predicted using conserved miRNA seed sequences
Measurement: association by computational motif search

Genes (283):
GPR180 CSNK1A1 DENND1B SMAD3 NOG CYRIA DKC1 RPS6KA5 NRF1 SYNJ1 MAPRE1 TFG RAB30 PDK3 ALDOC BTBD9 OXNAD1 ESRRA ITSN1 GCNT1 WFDC1 RREB1 BMPR1B PSMC3IP KIAA1549
ECPAS PPP4R1 ZFYVE16 HOXB6 IPO9 ZC3H6 SLC29A3 FAM117B FYCO1 DGLUCY NUDT13 CCDC30 CAPN7 CALB2 UBE2Z STARD9 MAP4K5 GID4 NOD1 RBM19 SOBP KLHL29 ADAMTSL1 SRRM5 GIPC2
CBL ELOA XPO5 BET1L SPOCK2 MESP2 RAB11FIP4 RIMS4 CDK2AP2 ATP2B1 PTPRF NEK6 VEGFA MAP4 NECAB2 TSPAN18 HOXC10 SEC14L4 CD5L LUZP1 ARHGAP39 FAM117A MTFR1L METTL8 APPL1
SPTSSB STPG1 MIDEAS SP5 ATAD2B GABPA CCR3 HMGCS2 GRID1 TAOK2 PCDH1 MYPN SFMBT2 PPP5C POMT2 TBC1D20 TAB1 CDR2L SNN RHO ACER2 TBPL1 CEMIP2 PPM1F CYTH1
CSNK2A1 SLC6A6 MFHAS1 ZNF12 PABPC1L2A PABPC1L2B TRIM3 SPRED1 NPTXR CPEB4 RTEL1 KCTD2 EZH1 NAA50 TRIOBP SFXN3 RAB43 PARD6B ISY1-RAB43 KLHL25 GINS2 SIN3A GOLM1 DCAF5 PHC2
DHDDS ELAVL2 TSC22D3 SLC2A12 KHK IGFBP4 ATXN7L3 PHLPP2 CACNA1I SAMD5 ABAT EMC4 SRGAP3 SYT11 RNPS1 MASP1 BCLAF1 TOM1L2 FBXL20 CNTNAP1 DNMT3B ZNF652 USF3 CISH ADPRS
UBALD1 RAB15 ADD2 NFAT5 SP8 FGFR2 ANK3 SNHG28 TSC1 IL10RA VSIG10 NCOA7 PARP10 FNDC5 EMP2 KDM4A NALF2 KLF12 TSPAN17 PTP4A2 ANKRD52 CA7 TET3 DOK4 FAM199X
CEP85 GABRA3 SENP5 KPNA6 ANAPC16 HNRNPA2B1 PAM TFAP2A TEAD1 PHF21A PSD4 LTO1 THPO SAMD12 MAT2A ZSWIM6 EPHA7 OPRL1 ZNRF1 ZNF362 RELL1 FZD5 TSPAN3 CRTAM PDLIM5
ZBTB38 MMP16 PTK2 SAMD8 PRTG CIBAR2 MAP3K13 SRGAP2 TRPV6 EEF1AKMT3 LRP6 CORO2A MBD6 ZBTB44 TXNIP PICALM AJAP1 CELF1 RAP1GAP GOLGA7B CUX1 RAB11A NECTIN4 COG5 KIF1A
BACE1 POLR2F NDST1 KCNA1 GPI PGCKA1 TANC2 ANKFY1 TREML2 B4GALT1 WARS1 KCNK10 PGP CRHR1 ABHD2 PYGO2 SHANK2 CUL3 MAFK DGKG ENAH CACNA1E URB1 ELF3 MXD1
CCNY RPS6KA3 KIAA0930 FRMD4A PDE11A DRAM1 WASF2 SNAP29 EYA3 RIMKLA SAMD4B MTF1 PURB DSTYK GIGYF2 MEF2C PCDH17 NUFIP2 RC3H1 VAX1 FBXW2 RRP15 DOK6 CNP VAPA
IGFBP5 ONECUT2 KCNA6 FBXL18 AAK1 PGR ACVR2B MEX3A
